ZMIZ1 (part 2 of 4)
Homo sapiens, Harmonizome dataset ENCODE Transcription Factor Targets

zinc finger, MIZ-type containing 1. This gene encodes a member of the PIAS (protein inhibitor of activated STAT) family of proteins. The encoded protein regulates the activity of various transcription factors, including the androgen receptor, Smad3/4, and p53. The encoded protein may also play a role in sumoylation. A translocation between this locus on chromosome 10 and the protein tyrosine kinase ABL1 locus on chromosome 9 has been associated with acute lymphoblastic leukemia. [provided by RefSeq, Mar 2010] (NCBI Entrez Gene Database, 57178)

Link: http://www.ncbi.nlm.nih.gov/gene/57178
Set type: transcription factor
Association: target gene-transcription factor associations by binding of transcription factor near transcription start site of gene
Measurement: transcription factor DNA-binding by ChIP-seq

Genes, continued:
CCT4, NUDT3, PPP4R1L, SWI5, MS4A3, SPPL2A, MIR4633, BORCS7, GAR1, TKFC, GLRX5, MICOS10, CTCF, RUSC1-AS1, STARD9, MAP1LC3C, RAB10, CEP170, PRKAB1, PPFIA3, SCAND1, AHI1-DT, SMYD4, CABLES2, EFCAB14,
LOC100506178, PRCP, LRIG2, SPIN2B, LZTS3, CBLN3, FLAD1, SEPHS1, PLXNB3, EHHADH, KPTN, RAB20, HSPG2, FEM1B, ARIH2, SLX1B, NUDCD1, TMEM18, AATF, PRKCQ, TLNRD1, MIR3189, AARS2, RPRD1B, BEX4,
PFKFB2, SUPT20H, RHAG, CSRNP2, GLCE, RUFY2, RPL36A, PXK, MCRIP1, LYRM7, CACNA2D4, AFMID, SENP7, RPL3, RPSA, CHRAC1, ELP2, ME1, DCAF4, GGTA1P, PEX19, MRPL9, SCAF11, NDUFA11, GMEB2,
NAXD, CPNE1, DNAI1, TATDN2, KCNG3, LRRC56, PROSER3, FOXN2, SBNO2, PKNOX1, SHPRH, RASGRP3, HIRA, RPE, QNG1, GPSM1, PRMT9, SLC6A19, MIR4530, TASOR, CLDN7, POU4F1, NELFE, GDF2, PRKCI,
TLR5, HOXC9, PIK3R3, RBBP5, ARHGAP5-AS1, C11orf86, OCEL1, FBXO31, CD3D, PSME2, ERBB2, SNORA51, CCNB1, RPL34, PKN3, PRPF40B, PAOX, SLC25A14, HDAC3, PPIL6, NAGA, GABRE, MTR, GAD1, NQO1,
CHRNB1, SNORA21, IL10RB, SERPINB1, CWC25, RRAGC, CLK2, ECPAS, ABL1, LMBRD1, SNORA44, CDK5, MR1, DNAJA4, NDUFV2, DRG2, RNF2, NOP14, RIPK3, MIRLET7F1, COXFA4, MEIS1, TMEM187, AANAT, RPL38,
CARD9, ANAPC5, RNGTT, DNAJC19, HAUS1, CHAF1A, CIC, RAMAC, TGIF2, MIR4750, EIF5, CAPZA2, TASOR2, CDIPT, TBX1, CENPU, CYB561, SPATA7, BLOC1S2, DPH1, PIWIL4, EMC9, SH2D5, NICN1, FZD1,
ALG3, MIR7-3, GPX4, COX4I1, PTTG1, LOC283922, SLC30A7, GNPDA2, SMAP2, SACK1H, ERF, CFL2, TDRD7, COMMD9, TRAPPC5, FOXD2, KIF22, SON, PTPN23, SLC6A13, RREB1, FKBP1A, SUGCT, SDHAF4, TMEM87B,
FYN, SLURP1, PEMT, EAPP, RESF1, H1-4, MED26, NOL11, EMP3, HYLS1, SIRT2, KATNBL1, C19orf73, FGFRL1, RAD1, B3GALT2, NXPE3, GARIN5A, FKBP15, ALG9, ASS1, MSTO2P, NDUFB6, CRYZL1, STAP2,
CKAP5, CPSF7, KIAA0513, RINL, CPPED1, TAP1, PAFAH1B3, MIR933, POLR2J3, RAB42, ATP5F1D, SACK1E, PPAN, FAM222A, EIF4G1, ATG2B, SIX5, PLEKHM1, KIAA1549, NKTR, EXOC2, MAD1L1, PRPF40A, SNORD36C, MSN,
PRDM2, CBX6, SESN1, MIPEP, MSL3B, OTULIN, SLC35B2, NMNAT1, MIR3654, ALDH1A1, TIMM44, HSPB2-C11orf52, BIN2, ATAT1, DNTTIP2, LRRC27, ROCK2, NCF1, COPA, CWC22, STXBP1, DCAF15, LRRC8C, CDK5RAP3, CTC1,
RHBDD3, CYTH1, RSL1D1, DERL1, LHPP, MEX3C, ELP5, CRY1, MACC1, RETSAT, TOP3B, HLA-DMA, CDKN1B, ATP5F1A, ASCC3, BTN2A2, FOXO4, AKR1C1, DCLRE1A, CARD11, RAD23A, SIK1, ATP5F1B, NKAP, TMCO4,
SYNJ1, RHOT2, RTEL1, CYB561D2, CEP57, TBC1D10B, LIG1, REEP2, RBCK1, SENP6, INKA2, SECTM1, SNORD100, TFB2M, ATP2A1, ST3GAL4, KIAA0586, AHI1, IQGAP1, DMBX1, ARPC5L, CBLN1, PSAP, SPATA2L, GSK3A,
RILPL2, POLK, RP9P, MYRF, RUBCN, DOCK8-AS1, OXNAD1, ARL4D, MFSD2A, MIR301B, PISD, BBS4, DUS4L, PLCD1, MST1R, POU2AF1, LHB, DDT, ACAD11, SCPEP1, INPP4A, TCP11L2, TMUB1, ABHD14A, HDIP1,
MIR4645, SOAT1, HEXA, SMYD2, SLC39A9, SLC16A3, CA11, FZR1, DNAJC4, NIPSNAP1, ARHGEF12, PSMD13, DHX29, SMIM14, FAM117A, TOM1, DCPS, FHOD3, MZB1, SLC35B3, LOC100505622, CHCHD1, SKA2, F11R, FARSB,
NOS3, COG2, CASC3, NFU1, ADPRS, GPR45, CCDC136, ATG4A, MRPS11, STAM2, SNX11, ANPEP, SLC20A1, GALNT11, MRNIP, SSBP4, H2AC17, CCDC148, GIN1, LONP2, PHB2, TMEM170B, C10orf95, ACOT9, PLSCR3,
OGFOD1, CFD, ST3GAL1, KICS2, MALSU1, ATAD2B, SFSWAP, FKBP2, EIF5A2, PSPC1, LIMK1, IRF3, DLD, HIBCH, NNT, COA1, DNAL4, MIR30B, CDK1, COL16A1, COPE, DCPH1, SLIRP, C19orf47, PRAG1,
SNORD45A, PRP4K, S100A13, C5orf24, IL13RA1, FPR3, EML5, SNORD111B, LRRC10B, SNORD27, PPP1R27, PAK2, RAB3IL1, CMTM4, CYP27B1, ERI3, SYNE3, AQP6, EFCAB12, CC2D1B, GRPR, H4C13, IP6K1, HEPH, E4F1,
PIGK, DEPP1, RASGRP1, SLC25A3, GATM, MEN1, CUL7, AP5S1, HARBI1, COPRS, TAGLN2, HMX2, SMARCB1, CREBBP, PKP2, PRR13, MED16, TBC1D16, GYS1, ST8SIA4, ATP6V0B, MIPOL1, PYROXD2, SNORD37, TEKT4,
PCYOX1L, CTNNB1, MIR335, OSTC, NIBAN1, DYNC2H1, PKIG, BRAT1, MMS22L, RBM11, ERMAP, SNHG32, CALM1, PRPS1, ARRDC2, DNAAF9, RBL2, RWDD2B, AUP1, KIFBP, TMEM179B, EPHB1, HACL2, CRLS1, TMEM222,
DENND10P1, KPNB1, CWC27, TMEM217, DOCK4, MBLAC2, TINAGL1, TCEANC, GGPS1, TSLIG3C, MNT, NUFIP2, RLN3, TMEM100, NUDT9, RPL18, NLE1, CRAMP1, CFAP298, SMYD3, TMEM203, TBCB, MRPL46, DUSP19, KRCC1,
TAF4, PPP4R3A, LINC02870, MAP2K3, DOC2GP, MCRS1, DPAGT1, MDN1, TLE2, TENT5C, MTTP, LPCAT3, RNASE12, SRSF6, DEDD, ALG8, MPPE1, CLIP2, FSD2, AHCYL2, RPS23, ISYNA1, ASMTL-AS1, PCBP1-AS1, NKIRAS2,
CEP70, MAX, PARG, RPP25, TMEM214, AEN, COL6A4P1, NAB2, ETV4, TOMM5, N4BP3, RNF19A, KCNN4, GATD3, DBF4, LACC1, NIPA1, DENND10, HBP1, RACK1, THBS1, LOC81691, MIS18BP1, KLHL24, DNAAF19,
PPP1R15B, CNOT3, PDCL2, ETS1, WASHC4, DNMT3B, HNRNPUL2, PBX3, ATP1B3, RPS2, NR2C1, TIMMDC1, ADAM19, MAPRE1, NPTN, PCBP4, ARID3B, PCDH9, ING5, ZNG1E, PSTK, XTBD1, H1-5, N4BP2, CASKIN2,
ADCY9, SLC19A2, CDC25A, FKBP4, TMEM50A, NDUFAF4, KBTBD4, NCR3LG1, SSR3, MXD4, SP100, LMOD1, PHGDH, KHNYN, TFAP2A, LAMTOR1, RRAS, EEF1B2, ARHGEF11, RGS9BP, ASPM, MIR365A, POLDIP3, NUTF2, LHFPL5,
CLYBL, GMPPB, RBFOX2, PPM1B, RPL14, SLC26A1, TOB1, TMED3, RAB8B, LDB1, HES5, SNORA33, JMJD6, LOC644656, LOC100506469, ARRDC1-AS1, MIR4792, SERPINH1, HASPIN, SLC25A12, FABP5P3, SNX16, LIN37, PCSK9, SNHG6,
DONSON, GALNT18, MIX23, MPG, PLOD3, SGPL1, RBM26-AS1, LOC728739, DIS3, CORO1B, PPP2R5D, SLC25A30, TMED1, IMPA1, PRKDC, ATXN2, TM7SF3, SDHB, ALG10B, HSD17B6, RHNO1, BCL2L12, LIN7C, MEX3D, GLRX,
MAP1S, PHACTR4, DNAJC5, ACVR1, RPL8, FAM185A, KTI12, NAA20, STRIP2, AAAS, PSMA2, FAM24B-CUZD1, CCNT2, TIMM50, ING1, LCP1, FBF1, IL9R, PLAAT5, TNKS, IGFLR1, NFE2L2, CREBZF, POU2F3, NAP1L2,
RPL28, TEP1, CASP7, AUH, EXOC6B, CNOT6L, ASPHD1, GLOD4, EPAS1, ABCD3, TMEM11, AAGAB, NLGN3, ERCC6L2, MIR3615, SF3A2, SUPT6H, LYPLA2, METTL2B, LAMTOR5, RSRC1, SPTB, AKIRIN1, HROB, LYSMD3,
CNOT9, TPGS1, APOA1, CREB3L4, ABCA8, LCA5, TECPR1, CAPN1, ELL, MELTF, CMC4, ABHD15, RHPN1, NPHP3-ACAD11, BCAR1, MRAP2, CYBRD1, ADAMTSL5, CHCHD3, EIF4B, RAB4B-EGLN2, DCLRE1C, PARD3B, NEIL1, TMX2,
BNIP2, B3GLCT, TMEM53, CPTP, GAN, PIAS3, CCDC93, CCDC175, BTD, THOC6, TMEM74, FUBP1, CTNS, HAT1, TAF5L, ITGA4, EPHB6, HNRNPH2, RNF44, TAF5, NR2F2, FIZ1, ETFB, IPPK, TMED8,
GMPR, THPO, ASH1L, KLF15, TMEM255B, GAB1, CDRT15P3, NETO2, TSLIG3B, CSF2RBP1, CCSER2, PCCB, MIR1915HG, CHST3, RRAD, GPAA1, FAM171A2, DGCR6L, ADA, PRMT2, BEST4, RPL37A, MISO1, MACROD1, TNPO2,
GRIN3B, DIRC3, PARVG, BRPF1, RPP25L, MRPS25, ASNSD1, RPS17, TBXA2R, HINFP, NF1, KDM4D, HNRNPL, BLOC1S4, ACAT1, CUL4B, FOXK2, KDM4B, KAZALD1, CCR4, DYM, SNORA84, TRAPPC10, MIR27A, FHL2,
MIS18A, ALDOA, SNORD81, TOB2, CRABP2, CTPS2, ARHGAP11B, TEKT4P2, EID1, GRAMD2B, DNAAF5, NDUFS3, FBXO30, ANKMY2, CCDC88C, BLOC1S5-TXNDC5, ACER2, RAD21-AS1, SH3BGRL2, TPGS2, JMJD4, GTF2A1, PTCD3, PTPMT1, DCTN5,
TMCO1, NFIL3, GBX2, CEP63, LRRC58, GEMIN8P4, DEFB133, BORCS8-MEF2B, FXR1, NATD1, NIPBL, PCNX1, SAAL1, SERINC2, PPME1, PDGFA, EEF1D, MYO15B, CFAP119, NFKBIZ, PTGDR2, FGD2, PLLP, EWSR1, CPNE7,
CYFIP2, ARL16, PCTP, TMEM143, ELK4, ADARB1, COIL, TNRC18, PDZD8, CTTN, KLHDC10, RASL11A, CNPPD1, RASSF7, DDX31, ACAT2, MRPL45, IRF4, IMMT, PHAF1, STK32B, HSD17B11, JARID2, MARCHF9, MBIP,
MIR4736, SLC35B4, NCOA6, RHPN2, MIR4761, RNF169, BEST3, DNMT3A, COPZ1, ACCS, DIMT1, CPNE2, SLC35C1, DHDDS, KLHL2, MELTF-AS1, OAZ3, CC2D2B, CASTOR1, SCN9A, FAM219B, SLC35E3, RASAL1, PKP3, EIF2B2,
OXA1L, SMAP1, MAP1A, RFFL, DUSP6, PIGN, EIF2S2, HMOX2, RPL7A, ILRUN, NUP98, EEF1AKMT2, DOHH, EIF3K, NMT2, FANCI, FNIP2, FOS, SNORA54, MCCC1, THRB, TIA1, CABYR, RAB11FIP1, SCAMP4,
FKRP, ATP6AP2, DECR1, LOC643339, CHRM4, SMPD1, TICAM1, KMT5C, PLEKHA8, CRYM, MARCHF8, GALK2, ANGEL1, KDELR1, MPP3, FAM43B, LOC284865, STK36, MIR19A, SLC49A3, SPPL2B, INTS1, ADAT3, SNX2, KLC2,
BBIP1, DISP3, R3HCC1, HSD17B12, CYP46A1, MRM1, C14orf180, MAU2, IPMK, SPMIP4, MIR1248, ACTR3, FNDC3A, FBXL3, MCM10, SLC22A23, CSRP1, CATSPERG, PFDN4, ARL2-SNX15, CEP72, PER1, DDX27, EBAG9, NME4,
IGF1, ACER3, KCNQ5, CCDC88A, PGM2, NKAPP1, ERP27, SRF, RAI14, LASP1, DRAM2, DNAH14, KLF16, DMAC1, ABCA1, SMCO4, NOL12, DCAF5, MOGS, PROCA1, AIMP1, RBBP7, EXTL3, RPLP0, LZTFL1,
PIGG, SCARA5, BTBD9, ATP5MC3, LOC100505658, HMGN3, RNASET2, PLRG1, RMND5A, MRPL33, ATP6V1G1, SMARCC1, MED29, RBBP8, ERCC1, ESYT2, AMZ2, DUSP2, LOC100506746, CEACAM8, MFSD12, KCTD10, PLEKHO1, CCDC159, HNRNPLL,
MIR3917, ELF3, PSMC3IP, ANAPC15, COG4, PFKFB1, ERG28, MRPL44, HDHD3, ANKRD34A, ANO6, PHLPP2, MRPL42, CD46, ATP5ME, SPECC1L, EIF5A, NUF2, SPRYD7, ETFA, GRHPR, CMTR2, KLF9, RBM4, SLC35A4,
EEIG1, SMG7, PARP14, OBSL1, GALNT6, TEX261, ABHD12, MAP2K7, C2orf76, GGT7, DRC12, PROSER2, LRCH1, RCN3, PLA2G6, ALDH1L2, TDP2, LRATD2, HSPBP1, ALDH2, ZFTA, CCNG2, PDCL, KLHL5, HERC3,
APLF, MPST, FOXS1, PITHD1, PIM1, SRD5A1, LOC647323, BTN3A2, TK2, RSL24D1, SIRT5, RALY, NRF1, CYP39A1, AGPAT5, GNL2, PPP1R10, NAV1, CDKN3, NELFA, FOXK1, BORCS5, ZNF22-AS1, SMC6, OST4,
CREB3L3, NOP16, SYT5, APOL2, DCAF10, NOS1AP, RAD54B, CD180, BFAR, SMARCAL1, SYNC, MED25, LOC100506548, LOC100130880, GFOD3P, IBA57, KCNJ4, PEX2, GPR37L1, MIER2, HSPB2, RAP1GAP, EIF4ENIF1, MIR3912, GNRHR2,
FLVCR1, SERPINE1, CALR3, FEM1A, TOR1A, CFAP36, DYNLT4, MRFAP1, GMPS, MIR3613, PRXL2A, MFNG, OXSM, RYK, SND1-IT1, SP1, SLC7A6, ARF3, RILP, BACH2, PRELID3B, DNAJC25-GNG10, ATXN2L, MIR4531, SNORD110,
RNU11, PIK3CG, SFXN4, ANKRD17, HEATR3, LSM12, HELZ, GPR19, PRKCG, STEAP1B, ANKRD11, ARHGAP19-SLIT1, RAB11FIP2, LOC646268, BSDC1, CCDC144BP, SELENOF, DPY30, MAP2K2, HEYL, DCTN6, GSTCD, MYBL1, SMAD5, E2F6,
SLC25A36, ATG14, HIVEP2, TMEM91, GIMAP5, KCNU1, LAMB1, GABARAPL2, RANBP6, LINC02897, BAK1, BMF, C6orf136, ATG4B, GSR, SMIM10, SLC35G1, PIGA, AP1S2, MVK, TEF, MNS1, DTYMK, MIR4289, LOC100507577,
CCT3, BYSL, DHRS7B, TAF3, CCNE2, CSF1, LINC00173, SF3A3, DICER1-AS1, SPHK1, SNX3, JKAMP, ADAT2, MEA1, FNBP4, RABEP1, KANSL2, CFAP97, KLF6, HOXB3, NCKIPSD, FOXA3, TBC1D9B, NDUFS5, TMEM175,
CDKN2D, TIMM8A, KSR2, ATP6V0A2, DRC7, NOP58, MBTD1, SLC25A34, SNAP47, C11orf24, MYBL2, KCNA2, RPL27, TRAF4, KATNA1, DNAJC9, SRP54, SERF2-C15ORF63, SCAP, GINS3, IRF5, RAD21, SACK1F, CSTA, MIRLET7A1,
RPS12, SLC7A1, BRPF3, TMEM184C, CRYBB2P1, RAD50, ERI1, BAHD1, TANGO6, PSMD5, METTL21A, CEP55, TMEM230, IL27RA, SFXN2, GPR63, RPAP1, LRRC42, NCLN, NFIA, ACO2, GGA1, PUM2, RUVBL2, ATF7IP2,
FGFR4, NFAT5, SGTB, CD99P1, SYN3, SNORA16A, SAXO2, LBR, FAM217B, PICK1, PDCD7, GMNN, ENOSF1, LMBR1L, BSG, SIRPA, STAMBPL1, SLC22A5, MIR150, SLC43A3, SNORD101, BDP1, STT3B, PEF1, LRRC36,
EML2, HARS2, FBXW4, LOC100506207, APOBR, ESS2, MRPS10, RAN, NDRG1, SS18L2, CNPY4, ERMN, TIMM29, ABCC5, NR1D2, HS3ST3A1, PACS1, SCNN1G, ABI3, ABCC4, MAP1B, CIMIP5, EMC2, MTMR14, SNAP23,
NEU3, RFNG, NOC4L, IL27, GLUD1, ATRN, LRRC25, DENND4A, LEPROTL1, TBC1D22A, LINC01011, EHMT1, SYNGAP1, GSTZ1, ANKRD31, ACO1, DERA, CASP6, POFUT3, SH3GLB2, LAGE3, KDM6A, GLS, TMEM134, PLBD2,
SSX2IP, MIR759, EIF4A2, MAPK9, TMLHE, ISLR2, ETV1, GEMIN6, PEX10, PPP2CA, RANBP3, C2CD2, ENTPD5, LTO1, PIM3, SNORD45B, CAP1, SAR1B, MIR4703, MIR568, RRP8, ELOVL5, RNF216, MYEOV, RPL23AP53,
SLC29A3, ACTG1, CCDC9, DIDO1, STAT5B, STIMATE, ZBED11, TIMM17A, LSMEM1, DGKG, TBX15, CDK4, CFAP57, MIR4469, DCAKD, BTG1, PET100, RASSF2, LRP8, OR52A5, ROMO1, IRF1, HPSE, PGBD1, MIF,
TMEM150A, PIH1D1, MIR3178, ATP13A2, PLPBP, PFKFB3, SIX4, ADO, MRPL52, HIGD1A, MYO1F, SLC46A1, KLHL27, KRR1, CCT6A2P, NAGK, PIGY, LMO7, LOC100506688, RPS24, CCAR2, SLC7A7, NUMB, SPAG7, HCG11,
EML4, DBR1, SERINC4, CIDECP1, PDPN, PLK3, TEAD4, SNRPD1, ITPKC, PLEKHG5, FIP1L1, HOXC13, CFAP52, RBM12B-AS1, CAST, C14orf119, COMMD3, CCDC14, STIP1, DDX18, METTL14, GPR55, OVCA2, NFATC1, AOC2,
BAG2, MRPL41, CHD9, DHRS4, NRBP2, GABRQ, INTS12, RBM10, MIR197, MANEA, SELENOK, EVI5L, CPZ, HES6, MIR3661, NDUFC1, GGCX, TNKS2, CCDC171, PRXL2C, CD164, PLGRKT, ATOH8, CXorf58, C3orf38,
RAP2A, NUMBL, TLE5, RUNX3, ADAM17, STAU1, MUTYH, KHSRP, KIAA0319L, MIIP, AMD1P2, KDM6B, PSME3IP1, CDC34, CTNND1, RNF123, VSIR, ANXA7, PPDPF, CCT8, IPO9, TRAPPC12, SOHLH2, GBF1, GOLM2,
HNRNPUL2-BSCL2, DRAP1, GPATCH11, ADGRG3, CYRIA, NMNAT3, SNORD49A, NDST2, TACO1, TPTEP1, PTOV1, MAPK8, FIGNL1, ENOX2, SEPTIN6, DENR, C17orf75, NUDT8, EHD1, C22orf15, NCAPD3, AMDHD1, ATP6V1H, RPS10-NUDT3, SIMC1,
HMGXB3, ENTPD3-AS1, APP, PEX39, MANSC1, PRKAR1B, RAB23, ANKRD54, CDC37L1, CEACAM1, MATN2, LRTM1, PARPBP, SLC37A4, PRKCE, ACAD9, CLPX, LZTR1, FANCA, BMP2K, KDELR2, TIMM17B, OAT, KNOP1, PEPD,
C17orf58, PXT1, CFAP418, B4GALT2, TPI1P2, PNPO, STKLD1, ARHGAP19, PEX3, OGG1, TMEM128, NUDT2, SDE2, EXOSC8, ADGRV1, SEMA7A, TMED5, SH3BP2, ALCAM, POLR3H, CTF1, IFT52, RNF122, TMEFF1, LUC7L3,
NECAB3, NAA35, SLC23A3, BNIP3L, SNX29, CHCHD4, PPP2R1A, GPR180, ORAI1, BORA, CDC23, IKBIP, ARL2, CCDC47, RIF1, SZRD1, GNS, NFS1, HMGN4, GLB1L2, MIR3157, LINC00254, CAHM, MPV17L2, SNORA60,
JUND, CSF3R, TMEM62, BAIAP3, CLCN5, CENPV, GAS5, NT5C, ST13, DAPP1, MRPS18C, AMACR, MAT2B, TMF1, RXFP4, SESN2, GYG1, MTSS2, FBXO15, EXPH5, KHDC4, RNF24, IER5L, ATXN7L2, FBXO9,
AJM1, TAF4B, MBD5, TAF1A, REX1BD, MFGE8, MTFMT, CFAP69, PHF21A, FCSK, MAPKAPK5, NR6A1, CDC20, RANBP1, RPTOR, SDHAP1, RPS15A, CPSF6, ARIH1, SLC35E2B, PRR3, SLC9A5, TRAPPC9, ITPRIP, MED4,
PRDM10-DT, MRFAP1L1, EFHD1, POT1, TET2, PPP3CC, ARMC2, PPP4R1, LOC257396, DDX56, RAD54L, PSMB1, PRCC, GPT2, LBH, APOB, LINC00336, MIS12, NOPCHAP1, TNFSF9, SRPRA, NFYB, CCNYL1, SNORD35B, ATP5PD,
METTL26, PORCN, POMGNT1, ANKRD52, AGBL5, NIT2, CDKAL1, SNORD1C, GLS2, TINF2, SYCP2, PCSK4, GDPGP1, DTNBP1, SNORA41, AKT1, CTSV, HMGCS1, HAAO, GALK1, PIK3CA, ACIN1, NPB, SLCO5A1, AP1M1,
MIR3620, DNA2, SERAC1, TIPE1, KCNH1, SIRT7, GPN1, S100A1, CPT1C, OPLAH, DOLPP1, EPB41L5, SIK2, KDM2A, FN3K, PARP12, CUL9, ASB13, LSM5, PMEL, ACHE, STARD10, MIR200C, SNORD88A, CKLF,
SRSF1, MRPL43, RAB6B, EEF1G, FH, CAND1, MTMR9, SPG21, AFG3L2, PNPLA6, PLCD3, CTTNBP2NL, SUCO, SLC39A6, LENEP, NBPF7P, LY6S-AS1, BABAM1, NDUFB8, EIF4EBP2, STK32C, SH3BGR, PLEKHA4, GRAMD2A, SLC45A4,
ARL6IP4, NUDT5, PCYOX1, CNOT10, YWHAH-AS1, AKR1A1, ATG4C, FKBP7, SNORD12B, LOC646999, HDLBP, PLP2, CYREN, DHODH, TOM1L2, DMC1, FUCA1, SLC29A2, OXR1, RNF170, TMEM45A, STK26, NME1, MET, PLD6,
GFM1, DHX57, HSPD1, GNGT2, SRRM1, ABCF2, SDSL, PDHA1, NRXN2, MIR663B, TDG, MGME1, DYNLL2, MITF, BCL10, NACAD, SCARNA13, PCDHGA10, LSM11, MACROH2A1, POU2F1, CDIP1, GNPTAB, IRF7, CPLANE2,
MIR4757, HVCN1, DUSP23, SPICE1, GSTA4, RMDN3, ENTPD4, KPNA2, CHML, SSMEM1, DHRS1, ERH, IPO8, SYP, BRD1, MOCS3, RHOBTB3, TAS1R1, MIA3, TMEM64, FANCF, FMC1, RMND5B, ENTPD7, BLOC1S1-RDH5,
MIR26B, THUMPD2, OOEP, MORC2, DDX59, LCK, MDM2, SHISA8, AP1S1, PREP, GNA13, NPPB, CALB1, FYCO1, RAB14, MIR4710, SNORD12, SKA3, SLC25A29, ARVCF, CTBP1, RPS7, SPDYC, CCNDBP1, FBH1,
TRAPPC2B, ACTN1, IPCEF1, GPD2, CCDC85B, CCDC38, EIF3F, FIRRM, GNAI3, L3MBTL3, PLAAT4, SNORD66, ACSF2, PLK2, FARS2, S100Z, MAP2K5, EPOP, GJC2, P2RY1, SLC25A35, MRPL15, MTREX, RETREG2, SYNCRIP,
GOLGA1, TEX11, ITPR2, EXOC3L1, PIK3R1, TGDS, DAG1, RGS19, PCGF2, RALGAPA2, IMP4, PBK, PSPN, PLAU, ALDOC, MCM3, LINC00339, RPS4X, INO80, ROGDI, TREX1, PWWP2B, L3MBTL1, MFSD1, DLAT,
CLCN6, HAUS6, MTHFS, KIAA0753, ENKUR, SPOUT1, MADD, ARF4, RPA2, INTU, ANKLE1, HYOU1, GOSR1, MIR23A, ANKRD28, TMEM79, GAS2L3, SLC61A1, TOP2A, ITPRID2, RAB1B, SNTA1, ST8SIA6, TDP1, ACOX1,
CD58, HNRNPC, RPL15, SEC24A, DDX42, INTS3, C3orf80, MANBA, RAET1K, HEXB, DDX39B, FAM110A, APEX2, APLNR, TRERF1, CYP20A1, LOC284837, HHEX, TMEM145, ATP5MJ, FZD9, CAMKK2, SSR1, NDUFAF2, FAM216A,
TELO2, ANKRD33B, FKBP5, KCTD21, EPS8L3, MAP3K3, H2AJ, CHUK, NDUFB7, GADD45A, RPL5, NHEJ1, MIR191, MYBPC2, ASXL2, SPNS1, KIF5B, KLHL42, DIP2A, TERF2, HAUS5, MAD2L1, TMEM258, MBOAT1, SNORD72,
CHMP3, PIGH, SLC2A13, TFDP2, NUDT6, ARGLU1, DDX55, INHBE, CLDND2, SMARCA2, MIR182, MIR4678, BCAP29, CLN8, DHRS13, PLCG2, FAM241A, MRPL10, RPS11, POFUT2, NEDD4, LRRC28, CCDC43, MIR615, C18orf54,
PFKP, TAL1, MRPS23, PRND, NCBP3, PLCB4, CDKL3, PTMS, ITPK1, ARMC5, ATP5F1E, KDM4C, HOXD4, CCDC167, SDHAP2, KANK1, LINC00240, MTDH, PAFAH1B2, STAR, TOGARAM1, REXO2, C19orf53, MIMS2, LY96,
ATP1B1, CCDC157, BTRC, EXOSC6, DDX51, NUP188, HEATR5B, HLA-E, PRPS2, SF3B2, MPND, ADAMTS14, H2AC6, PI4KA, GPR160, FBXW9, RHOBTB2, SMIM26, MAP3K7, MIR330, PPP1R16B, SLC45A2, LOC100507194, G6PD, KLHDC1,
MRS2, MVB12B, DCAF12, HLCS, AMMECR1L, RPL19, ACTR1B, HS1BP3, LYSMD2, LAPTM4A, TMPRSS11F, TBL3, RAB29, MIR3153, CDC7, C9orf72, NPTXR, SNORD24, ASB15, LOC100131347, RPS6KA4, ADRM1, PCDHGB3, ANKRD13C, MIR17,
GNA12, MCAT, PPP1R12B, PEBP1, AARS1, CFDP1, LOC100288846, ECT2, MICU2, NDE1, ATXN1, RIC8B, MYLIP, MOB3B, TCF4, EPHA10, PTPN21, SEC22A, PTBP2, SENP3-EIF4A1, SOCS7, ABCB8, SNRPE, EPB41L4B, FNBP1,
MIR142, SLC25A46, NFE2L1, PI4K2A, SNHG3, DIAPH1, FAM229B, COMT, GTSE1-DT, SHARPIN, NUDT19, AVEN, KIAA0040, H2AC13, SNORD42B, SEC11C, NMRAL2P, STRN4, ST3GAL2, SCN3A, TRAM2, APBB3, NEIL2, STX16, LOC642852,
CASTOR3P, SPATA6, GCLC, RPL22, MFSD8, RNF10, KCTD11, ENTPD1, MSH3, MTFP1, MIR4666A, FMNL2, PCYT2, FAN1, CXCL2, PARK7, HUWE1, FMNL3, NFYA, HIGD2B, ADAMTS6, CLPP, ARMC10, C19orf48P, RHPN1-AS1,
FAM120C, LAMTOR4, TMEM38A, ANAPC10, PRMT5, AASDHPPT, SURF4, ENY2, SNX17, NUSAP1, THBS3, FOXL2NB, SCO1, ACTL10, CPLX2, FLYWCH2, TMCC1, EZR, DYNLRB1, INTS15, RRP1, APMAP, SLC2A6, BATF3, KBTBD7,
RPS6, ARL14EP, NANS, KTN1, EPC1, RTEL1-TNFRSF6B, EGFL7, C21orf91, SART1, TMEM102, FXR2, SLC25A20, NHLRC3, TPMT, INTS11, PIGM, CCDC86, PGPEP1, TPD52L2, ABHD13, RTKN, CTU2, LCOR, HEY2, MIR3618,
GTSF1, CLBA1, CFAP210, LARP1B, MCTS2, PPIL4, HM13, SUMO1, PLXDC1, PNMA8A, NR1D1, P2RY11, MIR10A, MUL1, PHLPP1, HDGFL2, MIR4672, B3GNT1, REST, CPOX, CARHSP1, H3C6, FAAP20, LOC285074, SLC9A4,
LAS1L, CHRM1, H2AC7, INIP, SFXN1, GDPD1, ALDH4A1, CAMLG, TAX1BP1, EXTL2, GADD45GIP1, IRF2BP1, C9orf43, CDC42EP1, ARL3, ABHD1, SLC44A2, CASS4, CD69, ARHGAP42, FAM193A, MIR2861, SOD1, ARHGDIA, SRGAP2,
LRBA, PAFAH1B1, CTHRC1, CD8A, PTRHD1, SLIRP-OT1, BLMH, COG3, IFNGR1, NIBAN3, FAM13B, MARCHF6, PLEKHN1, DDX3X, FUT2BP, CANT1, GTF3C2, STXBP2, KCNH4, COTL1, TBCK, PSORS1C2, GLRX3, C1orf35, NLRX1,
CIB2, PARS2, HEY1, SNORD88C, DMXL2, GLG1, GTF3A, RBM38, AK7, POC1B, MEMO1, ICAM4, CCDC6, FHIP2A, TCF7L1, ABCD4, MIB2, GATD1, MRTO4, SMIM8, KCTD16, RNF214, FBXL20, SAMD5, MIR145,
KRT36, PTGFRN, CEP97, SLC35D1, GDF15, FCHO2, PPHLN1, MIR4461, ASGR1, LRRC3C, MOAP1, GRAMD1A, RBM25, MIEF2, SPAG9, SH3BGRL, CWF19L2, MSL2, OSTM1, NMRK1, CHMP5, IPO13, PRMT6, PLVAP, ARL10,
TMEM50B, BTBD10, MTMR3, BRF1, HNRNPH1, C21orf58, PLEKHA3, KLC3, RCE1, PRR16, ARMC7, BRWD1, PHF20L1, KIFC3, SLC15A4, TMEM141, INSIG1, GDF11, CNOT6, AAR2, SLC7A5P2, BTN2A1, SNF8, MAGOH, MIR504,
GCNT2, TET3, CUL4A, EIF4E, ATPAF1, DENND2B, PGBD5, PFDN2, RUNX2, NUP50, SNX15, EFNA3, RNASEH2C, NEU1, SLC30A6, SAV1, FBXO22, GINS2, SMIM5, MRGPRG, SPATA1, DNAJB5, RUSC2, ARHGAP17, SCARNA11,
FOXJ2, CHRNA5, CCDC28B, CCT6A, SCAPER, ASF1A, TPST2, RANGRF, MCM4, MEIG1, S1PR3, MIR3128, FAM220A, SCRIB, SLC27A1, SLC17A5, RNF38, ADGRL1, ALG12, SEC61A2, RADX, CHID1, PLIN3, SNX14, SH2B1,
ALMS1, MPHOSPH9, DAZAP2, PELI3, ADGRE2, RBMX, GANAB, PPIF, RPL36A-HNRNPH2, TMEM242, CMPK2, IFT80, NSFL1C, SELENOT, ABHD17A, GDPD3, SHLD1, COX16, PURA, TMEM41A, H4C16, MBOAT7, METTL2A, PDRG1, OARD1,
MIR4734, NBEAL2, NREP, SLC25A17, NTAN1, CENPB, DAPK2, SMOX, PPWD1, RNF121, SEPTIN7P9, NAE1, CSNK1E, FGF1, GUCY2EP, SHB, MAP3K10, EGLN1, CENPT, SPDL1, MRPL27, COA3, TATDN3, TRAPPC13, IL17D,
GHITM, TMPO, SNRNP35, GBX1, STXBP5, LDHA, DHX15, HJURP, F8, MATR3, H2AC20, SNORD124, PRPF39, ARTN, DNAJC14, FEZ2, ARPC1B, NDC1, RPL31, ICMT, MTG1, MGC72080, PPP4R3B, MIR580, NADK,
SETD3, SNORD56, DGKE, HES3, C6orf89, DNASE2, CHCHD2, CIAO2A, CALM3, NFKBIE, SLC35H1, FOXJ3, SNRNP27, HYCC2, C6orf52, CLNS1A, GABPB1-IT1, MTCH2, RIMOC1, TMEM200B, NCEH1, HCFC1, PSMD10, ARRB1, MOB1B,
MAP4K4, METTL13, C2orf66, RMC1, MIR611, GTF2H5, SP9, FBXL18, RCC2, KCTD19, TREH, CETN2, SC5D, OPHN1, PABIR3, ABHD16A, BORCS6, AICDA, ERBB3, TMEM123, CNOT8, CAT, DDOST, SNIP1, BRF2,
AKTIP, THOC3, GET4, CHMP2A, MICOS10-NBL1, FOXA1, TMC8, ODF2L, NUDT4B, FANCC, SLC8A2, FNDC3B, KCTD3, FSIP1, MIR642B, TOR1B, TMEM183A, PIK3R4, GPD1L, MYB, GSTT1, STEAP3, RNF4, BBOF1, NUP54,
ARG2, TAF12, OSBPL11, RPF1, CDC42EP3, MOB3A, AMDHD2, TNPO3, SLC7A5, NSUN6, SRCIN1, TEC, SREK1, REPIN1, ATG7, FZD6, CCND2, IFT20, SRSF5, PSMD3, HOOK3, DYRK2, CYSRT1, COP1, BMI1,
SCN8A, TMEM45B, PPP1R9B, DELE1, SLC38A6, BBS10, ATP11B, CREBL2, CLDN6, CCNE1, LMO2, SAMTOR, BANP, PNRC1, PCNT, SIPA1, RTL8A, SNORA72, SHC2, MRRF, LEMD3, TFCP2, SORCS2, FAM53C, KIF26B,
RELL1, MIR762, SLC22A4, PRAME, ARHGAP30, RBM45, CYP4V2, MLKL, MORC3, GSTP1, SLC33A1, ASB6, SNORD99, KIF18A, SPOCD1, MTMR1, REDIC1, MIR4716, PIK3IP1, DCBLD2, LSM1, ODF2, MIR4795, DTX3L, LAPTM4B,
DHX35, NUCB1, SMIM12, SEC62, LOC644961, PODNL1, NMD3, P4HA1, EPN1, PPCS, ANXA1, STX16-NPEPL1, DNAJC27, OGFOD2, BABAM2, DAZAP1, EMD, NSUN3, MIR4519, PLXND1, CD81, FBXO42, ESF1, LRGUK, PBDC1,
DRC9, SYS1-DBNDD2, MMD, PIGL, MATCAP1, INPP5B, LGALS8, RABL6, SEC14L1, NCK1, NAIF1, WASHC3, LXN, PRPF3, COX17, MED14, NBR1, MREG, FAM86C1P, CDC42BPA, DDX49, CUEDC2, GLE1, NIP7, TM2D3,
ELAPOR2, CARF, TP53BP2, VIRMA, CTDSP1, LIG3, GALNT1, ORC4, CDC42SE2, RAB40C, PLXNA1, OSBPL5, RCHY1, TMCO6, LGI4, MARK2, RPL18A, MRPL37, SLC25A15, NFATC4, NFATC2IP, SPIN3, MTERF4, RNF126, CDPF1
